KALRN (kalirin RhoGEF kinase)
Homo sapiens, KEA3, HIPPIE library

Content: binding partners from HIPPIE

Interacting proteins (23):
- GFI1B (growth factor independent 1B transcriptional repressor)
- SUMO2 (small ubiquitin like modifier 2)
- DTNBP1 (dystrobrevin binding protein 1)
- MYC (MYC proto-oncogene, bHLH transcription factor)
- SUMO3 (small ubiquitin like modifier 3)
- AMD1P2 (adenosylmethionine decarboxylase 1 pseudogene 2)
- EPHB2 (EPH receptor B2)
- HAP1 (huntingtin associated protein 1)
- LNX1 (ligand of numb-protein X 1)
- DISC1 (DISC1 scaffold protein)
- PRKD2 (protein kinase D2)
- RAC1 (Rac family small GTPase 1)
- ENO3 (enolase 3)
- DICER1 (dicer 1, ribonuclease III)
- NDEL1 (nudE neurodevelopment protein 1 like 1)
- HDAC6 (histone deacetylase 6)
- SNCAIP (synuclein alpha interacting protein)
- CACNA1A (calcium voltage-gated channel subunit alpha1 A)
- GNB1 (G protein subunit beta 1)
- CDC5L (cell division cycle 5 like)
- FASLG (Fas ligand)
- IFT57 (intraflagellar transport 57)
- COIL (coilin)
